GO term: cyclic nucleotide-activated monoatomic ion channel activity
Species: Danio rerio
Database: Gene Ontology annotations
Description: Enables the transmembrane transfer of an ion by a channel that opens when a cyclic nucleotide has been bound by the channel complex or one of its constituent parts.
Identifier: GO:0043855
Synonyms: cyclic nucleotide activated ion channel activity; cyclic nucleotide gated ion channel activity; cyclic nucleotide-gated monoatomic ion channel activity
Parent terms: is a ligand-gated monoatomic ion channel activity
Child terms with annotated genes: intracellularly cyclic nucleotide-activated monoatomic cation channel activity (10)
Aspect: molecular function
Evidence codes: IEA electronic annotation

Genes annotated directly (2):
- cngb1a (cyclic nucleotide gated channel subunit beta 1a): enables, IEA
- cngb3.2 (cyclic nucleotide gated channel subunit beta 3, tandem duplicate 2): enables, IEA

Further genes annotated to more specific terms (8):
cnga2b, cnga3b, cnga3a, cngk, cngb3.1, cnga4, cnga1a, cnga1b
